microRNA set: ISCA1
Species: Homo sapiens
Database: miEAA, miRTarBase mature

microRNAs (21):
- hsa-miR-6731-5p
- hsa-miR-1276
- hsa-miR-4774-3p
- hsa-miR-6514-3p
- hsa-miR-624-3p
- hsa-miR-8085
- hsa-miR-583
- hsa-miR-3132
- hsa-miR-3175
- hsa-miR-3152-5p
- hsa-miR-6894-3p
- hsa-miR-181c-5p
- hsa-miR-6835-5p
- hsa-miR-4451
- hsa-miR-3116
- hsa-miR-6499-3p
- hsa-miR-197-5p
- hsa-miR-2114-5p
- hsa-miR-661
- hsa-miR-5007-5p
- hsa-miR-4311
